Gene list: rap1
Organism: Homo sapiens
Source: Harmonizome dataset GeneRIF Biological Term Annotations
Set type: biological term
Association: gene-biological term associations from literature-supported statements describing functions of genes
Measurement: association by literature curation

Genes (84):
- ABL1 (ABL proto-oncogene 1, non-receptor tyrosine kinase)
- ADRA2C (adrenoceptor alpha 2C)
- ADRB1 (adrenoceptor beta 1)
- ADRB2 (adrenoceptor beta 2)
- AFDN (afadin, adherens junction formation factor)
- AGTR1 (angiotensin II receptor type 1)
- APBB1IP (amyloid beta precursor protein binding family B member 1 interacting protein)
- ARF1 (ARF GTPase 1)
- ARHGAP1 (Rho GTPase activating protein 1)
- ARHGAP20 (Rho GTPase activating protein 20)
- BCAR1 (BCAR1 scaffold protein, Cas family member)
- BMX (BMX non-receptor tyrosine kinase)
- CBLB (Cbl proto-oncogene B)
- CDH1 (cadherin 1)
- CDH13 (cadherin 13)
- CRK (CRK proto-oncogene, adaptor protein)
- CRKL (CRK like proto-oncogene, adaptor protein)
- CTNND1 (catenin delta 1)
- EDN1 (endothelin 1)
- EFNB1 (ephrin B1)
- EPHA4 (EPH receptor A4)
- EPHB1 (EPH receptor B1)
- F11R (F11 receptor)
- FBXW11 (F-box and WD repeat domain containing 11)
- GNAI1 (G protein subunit alpha i1)
- HRAS (HRas proto-oncogene, GTPase)
- IGF1 (insulin like growth factor 1)
- IGF1R (insulin like growth factor 1 receptor)
- IQGAP1 (IQ motif containing GTPase activating protein 1)
- ITGA4 (integrin subunit alpha 4)
- ITGAL (integrin subunit alpha L)
- ITGAM (integrin subunit alpha M)
- ITGB1 (integrin subunit beta 1)
- ITGB2 (integrin subunit beta 2)
- ITGB3 (integrin subunit beta 3)
- KCND3 (potassium voltage-gated channel subfamily D member 3)
- KRIT1 (KRIT1 ankyrin repeat containing)
- MAGI1 (membrane associated guanylate kinase, WW and PDZ domain containing 1)
- MAP1A (microtubule associated protein 1A)
- MAPK1 (mitogen-activated protein kinase 1)
- MAPK3 (mitogen-activated protein kinase 3)
- MRAS (muscle RAS oncogene homolog)
- NCEH1 (neutral cholesterol ester hydrolase 1)
- NECTIN1 (nectin cell adhesion molecule 1)
- NEDD9 (neural precursor cell expressed, developmentally down-regulated 9)
- NTS (neurotensin)
- PLCG1 (phospholipase C gamma 1)
- PLD1 (phospholipase D1)
- PRKACA (protein kinase cAMP-activated catalytic subunit alpha)
- PTK2 (protein tyrosine kinase 2)
- PTK2B (protein tyrosine kinase 2 beta)
- PTP4A3 (protein tyrosine phosphatase 4A3)
- PXN (paxillin)
- RAB3A (RAB3A, member RAS oncogene family)
- RAC1 (Rac family small GTPase 1)
- RADIL (Rap associating with DIL domain)
- RAP1A (RAP1A, member of RAS oncogene family)
- RAP1B (RAP1B, member of RAS oncogene family)
- RAP1GAP (RAP1 GTPase activating protein)
- RAP1GAP2 (RAP1 GTPase activating protein 2)
- RAP1GDS1 (Rap1 GTPase-GDP dissociation stimulator 1)
- RAP2A (RAP2A, member of RAS oncogene family)
- RAPGEF1 (Rap guanine nucleotide exchange factor 1)
- RAPGEF2 (Rap guanine nucleotide exchange factor 2)
- RAPGEF3 (Rap guanine nucleotide exchange factor 3)
- RASA3 (RAS p21 protein activator 3)
- RASGEF1A (RasGEF domain family member 1A)
- RASGEF1B (RasGEF domain family member 1B)
- RASGRP1 (RAS guanyl releasing protein 1)
- RASGRP2 (RAS guanyl releasing protein 2)
- RASIP1 (Ras interacting protein 1)
- RASSF5 (Ras association domain family member 5)
- RHOA (ras homolog family member A)
- ROCK1 (Rho associated coiled-coil containing protein kinase 1)
- SKAP1 (src kinase associated phosphoprotein 1)
- SRC (SRC proto-oncogene, non-receptor tyrosine kinase)
- TERF2 (telomeric repeat binding factor 2)
- TERF2IP (TERF2 interacting protein)
- TIAM1 (TIAM Rac1 associated GEF 1)
- TIMP2 (TIMP metallopeptidase inhibitor 2)
- TLN1 (talin 1)
- VAV2 (vav guanine nucleotide exchange factor 2)
- VEGFA (vascular endothelial growth factor A)
- WASF2 (WASP family member 2)
